Dilatation of the cerebral artery
Homo sapiens, DisGeNET, all sources

UMLS: C4476540
Class: Anatomical Abnormality

Score 0.1 to 0.3 (26):
ACTA2, COL3A1, COL4A1, ELN, FBN1, FOXE3, GAA, GGCX, LOX, SMAD3, MAT2A, MYH11, MYLK, PCNT, PKD1, PRKAR1A, PRKG1, STAT1, TGFB2, TGFB3, TGFBR1, TGFBR2, MFAP5, PLOD3, FARSB,
GANAB
